Organism: Xenopus tropicalis
Source: Alliance of Genome Resources disease annotations
Evidence codes: IEA electronic annotation

Associated genes (3):
- chn1 (chimerin 1): implicated via orthology, IEA based on Chn1 (Mmu), chn1 (Dre)
- mafb (v-maf avian musculoaponeurotic fibrosarcoma oncogene homolog B): implicated via orthology, IEA based on Mafb (Mmu)
- sall4 (spalt-like transcription factor 4): implicated via orthology, IEA based on SALL4 (Hsa)

Further genes annotated to more specific terms (1):
foxl2

Disease: Duane retraction syndrome
A strabismus characterized by a failure of cranial nerve VI (the abducens nerve) to develop normally, resulting in restriction or absence of abduction, adduction, or both, and narrowing of the palpebral fissure and retraction of the globe on attempted adduction.
Identifier: DOID:12557
Synonyms: acrorenoocular syndrome; acrorenoocular syndromes; co-contractive retraction syndrome; co-contractive retraction syndromes; DRS; Duane's syndrome
Parent terms: is a syndrome; is a strabismus; is a Hereditary Eye Diseases
Child terms with annotated genes: Duane retraction syndrome 2 (1); Duane retraction syndrome 3 (1); blepharophimosis, ptosis, and epicanthus inversus syndrome (1)
